Organism: Mus musculus
Source: miEAA, GO Annotations indirect mature

microRNAs (3):
mmu-miR-362-3p, mmu-miR-466q, mmu-miR-329-3p

microRNA set: positive regulation of neutrophil mediated killing of gram-negative bacterium (GO:0070963)
